basal epithelia, prostate
Homo sapiens, Human Reference Atlas ASCT+B tables

Located in: Prostate Glandular Acinus
Organ: prostate
References: doi:10.1002/path.5751

Gene markers (3):
- KRT14 (keratin 14)
- KRT5 (keratin 5)
- S100A2 (S100 calcium binding protein A2)
